Organism: Rattus norvegicus
Source: miEAA, GO Annotations indirect mature

microRNAs (3):
rno-miR-132-3p, rno-miR-139-5p, rno-miR-30a-5p

microRNA set: locomotion (GO:0040011)
